GO term: myo-inositol transmembrane transporter activity
Species: Xenopus laevis
Database: Gene Ontology annotations
Description: Enables the transfer of myo-inositol from one side of a membrane to the other. Myo-inositol is 1,2,3,4,5/4,6-cyclohexanehexol, a growth factor for animals and microorganisms.
Identifier: GO:0005365
Synonyms: vitamin Bh transporter activity
Parent terms: is a polyol transmembrane transporter activity
Aspect: molecular function
Evidence codes: IEA electronic annotation

Genes annotated directly (1):
- slc5a11.L (solute carrier family 5 (sodium/inositol cotransporter), member 11 L homeolog): enables, IEA
